REACTOME_MRNA_POLYADENYLATION
Homo sapiens, MSigDB 2026.2.Hs, Reactome pathways

mRNA Polyadenylation

Exact source: R-HSA-9770562

Members (127):
- U2AF1 (U2 small nuclear RNA auxiliary factor 1)
- SF3B6 (splicing factor 3b subunit 6)
- POLR2F (RNA polymerase II, I and III subunit F)
- POLR2D (RNA polymerase II subunit D)
- PAPOLA (poly(A) polymerase alpha)
- CDC40 (cell division cycle 40)
- SRSF10 (serine and arginine rich splicing factor 10)
- SRSF6 (serine and arginine rich splicing factor 6)
- PPP1R10 (protein phosphatase 1 regulatory subunit 10)
- SRSF8 (serine and arginine rich splicing factor 8)
- SNRPG (small nuclear ribonucleoprotein polypeptide G)
- POLR2L (RNA polymerase II, I and III subunit L)
- SMNDC1 (survival motor neuron domain containing 1)
- PPP1R8 (protein phosphatase 1 regulatory subunit 8)
- RBM10 (RNA binding motif protein 10)
- NUDT21 (nudix hydrolase 21)
- POLR2H (RNA polymerase II, I and III subunit H)
- SF3B2 (splicing factor 3b subunit 2)
- DDX46 (DEAD-box helicase 46)
- PUF60 (poly(U) binding splicing factor 60)
- SUGP1 (SURP and G-patch domain containing 1)
- CLP1 (cleavage factor polyribonucleotide kinase subunit 1)
- SF3B5 (splicing factor 3b subunit 5)
- SRSF12 (serine and arginine rich splicing factor 12)
- CPSF1 (cleavage and polyadenylation specific factor 1)
- CCAR1 (cell division cycle and apoptosis regulator 1)
- CSTF3 (cleavage stimulation factor subunit 3)
- SNRPB2 (small nuclear ribonucleoprotein polypeptide B2)
- PPP1CA (protein phosphatase 1 catalytic subunit alpha)
- SNRPD3 (small nuclear ribonucleoprotein D3 polypeptide)
- SF3B4 (splicing factor 3b subunit 4)
- DDX5 (DEAD-box helicase 5)
- TCERG1 (transcription elongation regulator 1)
- YBX1 (Y-box binding protein 1)
- RBM5 (RNA binding motif protein 5)
- SRRT (serrate, RNA effector molecule)
- HNRNPA1 (heterogeneous nuclear ribonucleoprotein A1)
- RBM17 (RNA binding motif protein 17)
- POLR2G (RNA polymerase II subunit G)
- POLR2A (RNA polymerase II subunit A)
- RBMX (RNA binding motif protein X-linked)
- TUT1 (terminal uridylyl transferase 1, U6 snRNA-specific)
- CPSF3 (cleavage and polyadenylation specific factor 3)
- SNRNP70 (small nuclear ribonucleoprotein U1 subunit 70)
- TRA2B (transformer 2 beta homolog)
- DHX15 (DEAH-box helicase 15)
- U2AF2 (U2 small nuclear RNA auxiliary factor 2)
- CSTF1 (cleavage stimulation factor subunit 1)
- XRN2 (5'-3' exoribonuclease 2)
- POLR2K (RNA polymerase II, I and III subunit K)
- POLR2I (RNA polymerase II subunit I)
- CPSF4 (cleavage and polyadenylation specific factor 4)
- PHF5A (PHD finger protein 5A)
- SNRPF (small nuclear ribonucleoprotein polypeptide F)
- SF3A1 (splicing factor 3a subunit 1)
- PTBP1 (polypyrimidine tract binding protein 1)
- PCF11 (PCF11 cleavage and polyadenylation factor subunit)
- PRPF40A (pre-mRNA processing factor 40A)
- SNRPD2 (small nuclear ribonucleoprotein D2 polypeptide)
- SF3A2 (splicing factor 3a subunit 2)
- SF3A3 (splicing factor 3a subunit 3)
- CPSF7 (cleavage and polyadenylation specific factor 7)
- SNRPC (small nuclear ribonucleoprotein polypeptide C)
- SYMPK (symplekin scaffold protein)
- RBBP6 (RB binding protein 6, ubiquitin ligase)
- GTF2F1 (general transcription factor IIF subunit 1)
- HNRNPA2B1 (heterogeneous nuclear ribonucleoprotein A2/B1)
- SF3B1 (splicing factor 3b subunit 1)
- SF3B3 (splicing factor 3b subunit 3)
- WDR33 (WD repeat domain 33)
- PCBP2 (poly(rC) binding protein 2)
- SRSF1 (serine and arginine rich splicing factor 1)
- SRSF9 (serine and arginine rich splicing factor 9)
- SRSF3 (serine and arginine rich splicing factor 3)
- UBC (ubiquitin C)
- POLR2B (RNA polymerase II subunit B)
- DHX9 (DExH-box helicase 9)
- POLR2C (RNA polymerase II subunit C)
- UBA52 (ubiquitin A-52 residue ribosomal protein fusion product 1)
- SRSF5 (serine and arginine rich splicing factor 5)
- HNRNPH2 (heterogeneous nuclear ribonucleoprotein H2)
- SNRPD1 (small nuclear ribonucleoprotein D1 polypeptide)
- U2AF1L4 (U2 small nuclear RNA auxiliary factor 1 like 4)
- SNRPB (small nuclear ribonucleoprotein polypeptides B and B1)
- RBM39 (RNA binding motif protein 39)
- FIP1L1 (factor interacting with PAPOLA and CPSF1)
- CSTF2T (cleavage stimulation factor subunit 2 tau variant)
- HNRNPR (heterogeneous nuclear ribonucleoprotein R)
- RPS27A (ribosomal protein S27a)
- HNRNPL (heterogeneous nuclear ribonucleoprotein L)
- HNRNPC (heterogeneous nuclear ribonucleoprotein C)
- POLR2J (RNA polymerase II subunit J)
- NCBP2 (nuclear cap binding protein subunit 2)
- CPSF6 (cleavage and polyadenylation specific factor 6)
- SRSF11 (serine and arginine rich splicing factor 11)
- DDX42 (DEAD-box helicase 42)
- SRRM2 (serine/arginine repetitive matrix 2)
- HNRNPH1 (heterogeneous nuclear ribonucleoprotein H1)
- RBM25 (RNA binding motif protein 25)
- SRSF2 (serine and arginine rich splicing factor 2)
- HTATSF1 (HIV-1 Tat specific factor 1)
- UBB (ubiquitin B)
- SRSF7 (serine and arginine rich splicing factor 7)
- GTF2F2 (general transcription factor IIF subunit 2)
- PCBP1 (poly(rC) binding protein 1)
- PPP1CB (protein phosphatase 1 catalytic subunit beta)
- CSTF2 (cleavage stimulation factor subunit 2)
- HNRNPM (heterogeneous nuclear ribonucleoprotein M)
- CHERP (calcium homeostasis endoplasmic reticulum protein)
- HNRNPK (heterogeneous nuclear ribonucleoprotein K)
- HNRNPU (heterogeneous nuclear ribonucleoprotein U)
- HNRNPF (heterogeneous nuclear ribonucleoprotein F)
- HNRNPA3 (heterogeneous nuclear ribonucleoprotein A3)
- SNRPA (small nuclear ribonucleoprotein polypeptide A)
- PAPOLG (poly(A) polymerase gamma)
- U2SURP (U2 snRNP associated SURP domain containing)
- DNAJC8 (DnaJ heat shock protein family (Hsp40) member C8)
- POLR2E (RNA polymerase II, I and III subunit E)
- PABPN1 (poly(A) binding protein nuclear 1)
- CPSF2 (cleavage and polyadenylation specific factor 2)
- SNRPA1 (small nuclear ribonucleoprotein polypeptide A')
- NCBP1 (nuclear cap binding protein subunit 1)
- SNRPE (small nuclear ribonucleoprotein polypeptide E)
- FUS (FUS DNA/RNA binding protein)
- HNRNPD (heterogeneous nuclear ribonucleoprotein D)
- SNRPN (small nuclear ribonucleoprotein polypeptide N)
- SRSF4 (serine and arginine rich splicing factor 4)
